Organism: Homo sapiens
Source: Human Phenotype Ontology gene annotations

Genes with this phenotype in their diseases (9):
- ADA (adenosine deaminase): severe combined immunodeficiency, autosomal recessive, T cell-negative, B cell-negative, NK cell-negative, due to adenosine deaminase deficiency (OMIM:102700)
- SMARCAL1 (SNF2 related chromatin remodeling annealing helicase 1): Schimke immuno-osseous dysplasia (ORPHA:1830, frequent)
- RAG1 (recombination activating 1): severe combined immunodeficiency, autosomal recessive, T cell-negative, B cell-negative, NK cell-positive (OMIM:601457)
- JAK3 (Janus kinase 3): T-B+ severe combined immunodeficiency due to JAK3 deficiency (OMIM:600802)
- RAG2 (recombination activating 2): severe combined immunodeficiency, autosomal recessive, T cell-negative, B cell-negative, NK cell-positive (OMIM:601457)
- FOXN1 (forkhead box N1): T-cell immunodeficiency with thymic aplasia (ORPHA:83471, very frequent); T-cell immunodeficiency, congenital alopecia, and nail dystrophy (OMIM:601705)
- EXTL3 (exostosin like glycosyltransferase 3): immunoskeletal dysplasia with neurodevelopmental abnormalities (OMIM:617425, 2/12)
- IL2RG (interleukin 2 receptor subunit gamma): T-B+ severe combined immunodeficiency due to gamma chain deficiency (OMIM:300400)
- FRAS1 (Fraser extracellular matrix complex subunit 1): Fraser syndrome 1 (OMIM:219000)

Phenotype: Severe T-cell immunodeficiency
A primary immune deficiency that is characterized by defects or deficiencies of T-lymphocytes that causes specific susceptibility to intracellular micro-organisms.
Identifier: HP:0005352
Parent terms: is a Cellular immunodeficiency
